Organism: Rattus norvegicus
Source: Rat Genome Database disease ontology annotations
Evidence codes: ISO sequence orthology

Genes annotated directly (1):
- Msmo1 (methylsterol monooxygenase 1): ISO from OMIM; ISO from ClinVar PMID:25741868

Disease: Microcephaly, Congenital Cataract, and Psoriasiform Dermatitis
An inborn error of cholesterol metabolism that is characterized by accumulation of a large amount of methylsterols, particularly dimethylsterols.
Identifier: DOID:9002853
Synonyms: MCCPD; MICROCEPHALY-CONGENITAL CATARACT-PSORIASIFORM DERMATITIS SYNDROME; MICROCEPHALY, CONGENITAL CATARACTS, AND PSORIASIFORM DERMATITIS; MSMO1-RELATED CONDITION; SC4MOL DEFICIENCY
Parent terms: is a microcephaly; is a dermatitis; is a cataract
